Organism: Gallus gallus
Source: Gene Ontology annotations
Aspect: biological process
Evidence codes: IEA electronic annotation

Genes annotated directly (1):
- DAO: involved in, IEA

Further genes annotated to more specific terms (1):
CHDSD

GO term: D-amino acid catabolic process
The chemical reactions and pathways resulting in the breakdown of D-amino acids, the D-enantiomers of amino acids.
Identifier: GO:0019478
Synonyms: D-amino acid breakdown; D-amino acid catabolism; D-amino acid degradation
Parent terms: is a amino acid catabolic process; is a non-proteinogenic amino acid catabolic process
Child terms with annotated genes: D-serine catabolic process (1)
